Relations of Homo sapiens SLC10A7 in curated interaction databases, through Pathway Commons

SLC10A7 interacts with APOB (IntAct/BioGRID) [PMID 28514442, 33961781]; ATP13A3 (BioGRID) [PMID 33961781]; ATP2A1 (BioGRID) [PMID 33961781]; ATP6V0D1 (IntAct/BioGRID) [PMID 28514442, 33961781]; C5AR1 (BioGRID) [PMID 33961781]; CD79A (IntAct/BioGRID) [PMID 28514442, 33961781]; CRELD1 (BioGRID) [PMID 33961781]; DPY19L4 (IntAct/BioGRID) [PMID 28514442, 33961781]; ECPAS (IntAct/BioGRID) [PMID 28514442, 33961781]; EIF2B2 (IntAct/BioGRID) [PMID 28514442, 33961781]; GCGR (BioGRID) [PMID 33961781]; HCST (BioGRID) [PMID 33961781]; HNRNPL (BioGRID) [PMID 28611215]; IL2RA (BioGRID) [PMID 33961781]; IQCF1 (IntAct/BioGRID) [PMID 28514442]; ISLR (IntAct/BioGRID) [PMID 26186194, 28514442, 33961781]; MME (IntAct/BioGRID) [PMID 28514442, 33961781]; NIPAL1 (BioGRID) [PMID 33961781]; PCDHA4 (IntAct/BioGRID) [PMID 28514442, 33961781]; PCDHGA9 (BioGRID) [PMID 33961781]; RAMP2 (BioGRID) [PMID 33961781]; RNF115 (BioGRID) [PMID 33961781]; SLC22A4 (BioGRID) [PMID 33961781]; TOR1AIP2 (IntAct/BioGRID) [PMID 28514442, 33961781].